Compound: CHEMBL479349
Species: Homo sapiens
Database: DSigDB
Evidence: ChEMBL activity

Targets (1):
- HTR6 (5-hydroxytryptamine receptor 6)
